# GO0030238 male sex determination

Organism: Mus musculus
Source: miEAA, miRWalk GO mature

microRNAs (13):
- mmu-let-7b-5p
- mmu-miR-124-3p
- mmu-miR-133a-3p
- mmu-miR-145a-5p
- mmu-miR-15a-5p
- mmu-miR-1a-3p
- mmu-miR-223-3p
- mmu-miR-297a-5p
- mmu-miR-30e-5p
- mmu-miR-324-3p
- mmu-miR-34b-5p
- mmu-miR-758-3p
- mmu-miR-7b-5p
